GO term: inositol-1,3,4,5-tetrakisphosphate 5-phosphatase activity
Species: Macaca mulatta
Database: Gene Ontology annotations
Description: Catalysis of the reaction: 1D-myo-inositol 1,3,4,5-tetrakisphosphate + H2O = 1D-myo-inositol 1,3,4-trisphosphate + phosphate.
Identifier: GO:0052659
Synonyms: D-myo-inositol (1,3,4,5)-polyphosphate 5-phosphatase activity; Ins(1,3,4,5)P(4) 5-phosphatase activity; Ins(1,3,4,5)P4 5-phosphatase activity
Parent terms: is a inositol-polyphosphate 5-phosphatase activity; is a inositol tetrakisphosphate phosphatase activity
Aspect: molecular function
Evidence codes: IEA electronic annotation

Genes annotated directly (3):
- INPP5B (inositol polyphosphate-5-phosphatase B): enables, IEA
- INPP5A (inositol polyphosphate-5-phosphatase A): enables, IEA
- OCRL (OCRL inositol polyphosphate-5-phosphatase): enables, IEA
